# PVY

Organism: Caenorhabditis elegans
Source: WormBase anatomy annotations

Neuron class of one male-specific interneuron.

Genes expressed here (3):
- nlp-14 (Neuropeptide-Like Protein): WBPaper00042229
- unc-17 (Vesicular acetylcholine transporter unc-17): WBPaper00049020
- cho-1 (High-affinity choline transporter 1): WBPaper00049020

Identifier: WBbt:0004062
Parent terms: is a interneuron; is a preanal ganglion neuron; is a male-specific
